SIRT1 (sirtuin 1)
Homo sapiens, TFLink, small-scale evidence

Targets (49):
- NOTCH1 (notch receptor 1): inferred by curator [TRRUST]; PMID 23028940, 29087512
- CFH (complement factor H): inferred by curator [TRRUST]; PMID 17558024, 29087512
- HSF1 (heat shock transcription factor 1): chromatin immunoprecipitation assay, inferred by curator [GTRD, TRRUST]; PMID 23349863, 29087512, 19229036, 27924024
- PER1 (period circadian regulator 1): chromatin immunoprecipitation assay, inferred by curator [GTRD, TRRUST]; PMID 29087512, 22149272, 27924024
- TP73 (tumor protein p73): inferred by curator [TRRUST]; PMID 19188449, 29087512
- TP53 (tumor protein p53): chromatin immunoprecipitation assay, inferred by curator [GTRD, TRRUST]; PMID 15632193, 23661372, 27924024, 15130752, 29087512
- CDH1 (cadherin 1): chromatin immunoprecipitation assay, inferred by curator [GTRD, TRRUST]; PMID 22249256, 29087512, 21640770, 27924024
- HSPA4 (heat shock protein family A (Hsp70) member 4): inferred by curator [TRRUST]; PMID 23349863, 29087512
- FOXO3 (forkhead box O3): inferred by curator [TRRUST]; PMID 17558024, 21841822, 29087512
- LIN28A (lin-28 RNA binding posttranscriptional regulator A): inferred by curator [TRRUST]; PMID 24631505, 29087512
- PPARG (peroxisome proliferator activated receptor gamma): inferred by curator [TRRUST]; PMID 15850715, 29087512
- CCND1 (cyclin D1): chromatin immunoprecipitation assay, inferred by curator [GTRD, TRRUST]; PMID 21474819, 29087512, 27924024
- COL10A1 (collagen type X alpha 1 chain): inferred by curator [TRRUST]; PMID 29087512, 21337390
- EGLN1 (egl-9 family hypoxia inducible factor 1): inferred by curator [TRRUST]; PMID 29087512, 22245592
- TBX3 (T-box transcription factor 3): inferred by curator [TRRUST]; PMID 20631301, 29087512
- MCL1 (MCL1 apoptosis regulator, BCL2 family member): chromatin immunoprecipitation assay, inferred by curator [GTRD, TRRUST]; PMID 27924024, 29087512, 22483777
- FOXP3 (forkhead box P3): chromatin immunoprecipitation assay, inferred by curator [GTRD, TRRUST]; PMID 29087512, 27924024, 21533107
- ESRRG (estrogen related receptor gamma): inferred by curator [TRRUST]; PMID 29087512, 19690166
- BCL11A (BCL11 transcription factor A): inferred by curator [TRRUST]; PMID 15639232, 29087512
- MYC (MYC proto-oncogene, bHLH transcription factor): chromatin immunoprecipitation assay, inferred by curator [GTRD, TRRUST]; PMID 27924024, 29087512, 22483777, 22245592
- CFLAR (CASP8 and FADD like apoptosis regulator): chromatin immunoprecipitation assay, inferred by curator [GTRD, TRRUST]; PMID 27924024, 29087512, 22483777
- ADAMTS5 (ADAM metallopeptidase with thrombospondin type 1 motif 5): inferred by curator [TRRUST]; PMID 29087512, 21337390
- FZR1 (fizzy and cell division cycle 20 related 1): chromatin immunoprecipitation assay, inferred by curator [GTRD, TRRUST]; PMID 22249256, 29087512, 21640770, 27924024
- XPC (XPC complex subunit, DNA damage recognition and repair factor): inferred by curator [TRRUST]; PMID 29087512, 21149730
- COL1A2 (collagen type I alpha 2 chain): chromatin immunoprecipitation assay, inferred by curator [GTRD, TRRUST]; PMID 23079621, 29087512, 27924024
- CDKN1A (cyclin dependent kinase inhibitor 1A): chromatin immunoprecipitation assay, inferred by curator [GTRD, TRRUST]; PMID 27924024, 23474493, 15130752, 29087512, 21719763
- PAX6 (paired box 6): chromatin immunoprecipitation assay, inferred by curator [GTRD, TRRUST]; PMID 20631301, 29087512, 27924024
- HBE1 (hemoglobin subunit epsilon 1): inferred by curator [TRRUST]; PMID 29087512, 22328728
- ICAM1 (intercellular adhesion molecule 1): inferred by curator [TRRUST]; PMID 23238746, 29087512
- HYOU1 (hypoxia up-regulated 1): chromatin immunoprecipitation assay, inferred by curator [GTRD, TRRUST]; PMID 22564731, 29087512, 27924024
- ABCB1 (ATP binding cassette subfamily B member 1): chromatin immunoprecipitation assay, inferred by curator [GTRD, TRRUST]; PMID 20713551, 29087512, 27924024
- CCAR2 (cell cycle and apoptosis regulator 2): chromatin immunoprecipitation assay, inferred by curator [GTRD, TRRUST]; PMID 23892437, 29087512, 27924024
- NQO1 (NAD(P)H quinone dehydrogenase 1): inferred by curator [TRRUST]; PMID 29087512, 20623181
- NBN (nibrin): inferred by curator [TRRUST]; PMID 18692496, 29087512
- SHC1 (SHC adaptor protein 1): chromatin immunoprecipitation assay, inferred by curator [GTRD, TRRUST]; PMID 29087512, 27924024, 21778425
- CTNNB1 (catenin beta 1): inferred by curator [TRRUST]; PMID 29087512, 22245592
- WRN (WRN RecQ like helicase): inferred by curator [TRRUST]; PMID 29087512, 17996922
- TNFRSF10B (TNF receptor superfamily member 10b): inferred by curator [TRRUST]; PMID 29087512, 22483777
- TNF (tumor necrosis factor): chromatin immunoprecipitation assay, inferred by curator [GTRD, TRRUST]; PMID 21245135, 29087512, 27924024
- DLL4 (delta like canonical Notch ligand 4): chromatin immunoprecipitation assay, inferred by curator [GTRD, TRRUST]; PMID 20631301, 29087512, 27924024
- MMP9 (matrix metallopeptidase 9): inferred by curator [TRRUST]; PMID 21474819, 19376817, 29087512
- HIF1A (hypoxia inducible factor 1 subunit alpha): inferred by curator [TRRUST]; PMID 29087512, 22245592
- NDRG1 (N-myc downstream regulated 1): chromatin immunoprecipitation assay, inferred by curator [GTRD, TRRUST]; PMID 16314423, 29087512, 27924024
- SELE (selectin E): inferred by curator [TRRUST]; PMID 21810449, 29087512
- ACAN (aggrecan): inferred by curator [TRRUST]; PMID 29087512, 21337390
- TERT (telomerase reverse transcriptase): chromatin immunoprecipitation assay, inferred by curator [GTRD, TRRUST]; PMID 29087512, 27924024, 24416313
- HIC1 (HIC ZBTB transcriptional repressor 1): chromatin immunoprecipitation assay, inferred by curator [GTRD, TRRUST]; PMID 29087512, 27924024, 22510409
- EZH2 (enhancer of zeste 2 polycomb repressive complex 2 subunit): inferred by curator [TRRUST]; PMID 29087512, 21703114
- IL1B (interleukin 1 beta): inferred by curator [TRRUST]; PMID 21245135, 29087512
